MT-3724
Homo sapiens, DGIdb

Targets (81):
- RPS2 (ribosomal protein S2): inhibitor; ChEMBL
- RPS21 (ribosomal protein S21): inhibitor; ChEMBL
- RPL34 (ribosomal protein L34): inhibitor; ChEMBL
- RPS8 (ribosomal protein S8): inhibitor; ChEMBL
- RPS6 (ribosomal protein S6): inhibitor; ChEMBL
- RPL29 (ribosomal protein L29): inhibitor; ChEMBL
- RPL39 (ribosomal protein L39): inhibitor; ChEMBL
- RPL17 (ribosomal protein L17): inhibitor; ChEMBL
- RPL36 (ribosomal protein L36): inhibitor; ChEMBL
- RPS4Y1 (ribosomal protein S4 Y-linked 1): inhibitor; ChEMBL
- RPL41 (ribosomal protein L41): inhibitor; ChEMBL
- RPS18 (ribosomal protein S18): inhibitor; ChEMBL
- RPL8 (ribosomal protein L8): inhibitor; ChEMBL
- MS4A1 (membrane spanning 4-domains A1): binder; ChEMBL
- RPS5 (ribosomal protein S5): inhibitor; ChEMBL
- RPL13 (ribosomal protein L13): inhibitor; ChEMBL
- RPL30 (ribosomal protein L30): inhibitor; ChEMBL
- RPL9P7 (ribosomal protein L9 pseudogene 7): inhibitor; ChEMBL
- RPS14 (ribosomal protein S14): inhibitor; ChEMBL
- RPS19 (ribosomal protein S19): inhibitor; ChEMBL
- RPL11 (ribosomal protein L11): inhibitor; ChEMBL
- RPL38 (ribosomal protein L38): inhibitor; ChEMBL
- RPS4X (ribosomal protein S4 X-linked): inhibitor; ChEMBL
- RPS9 (ribosomal protein S9): inhibitor; ChEMBL
- RPL24 (ribosomal protein L24): inhibitor; ChEMBL
- RPLP0 (ribosomal protein lateral stalk subunit P0): inhibitor; ChEMBL
- RPS3A (ribosomal protein S3A): inhibitor; ChEMBL
- RPS29 (ribosomal protein S29): inhibitor; ChEMBL
- RPS26 (ribosomal protein S26): inhibitor; ChEMBL
- RPL22 (ribosomal protein L22): inhibitor; ChEMBL
- RPL7A (ribosomal protein L7a): inhibitor; ChEMBL
- RPS11 (ribosomal protein S11): inhibitor; ChEMBL
- RPL35A (ribosomal protein L35a): inhibitor; ChEMBL
- RPLP1 (ribosomal protein lateral stalk subunit P1): inhibitor; ChEMBL
- RPL12 (ribosomal protein L12): inhibitor; ChEMBL
- RPL37A (ribosomal protein L37a): inhibitor; ChEMBL
- RPL36A (ribosomal protein L36a): inhibitor; ChEMBL
- RPS15A (ribosomal protein S15a): inhibitor; ChEMBL
- RPS23 (ribosomal protein S23): inhibitor; ChEMBL
- RPS16 (ribosomal protein S16): inhibitor; ChEMBL
- RPL13A (ribosomal protein L13a): inhibitor; ChEMBL
- FAU (FAU ubiquitin like and ribosomal protein S30 fusion): inhibitor; ChEMBL
- RPS28 (ribosomal protein S28): inhibitor; ChEMBL
- RPSA (ribosomal protein SA): inhibitor; ChEMBL
- RPL23A (ribosomal protein L23a): inhibitor; ChEMBL
- RPL26 (ribosomal protein L26): inhibitor; ChEMBL
- RPS15 (ribosomal protein S15): inhibitor; ChEMBL
- RPL7 (ribosomal protein L7): inhibitor; ChEMBL
- RPL9 (ribosomal protein L9): inhibitor; ChEMBL
- RPL18 (ribosomal protein L18): inhibitor; ChEMBL
- RPL4 (ribosomal protein L4): inhibitor; ChEMBL
- RPL27 (ribosomal protein L27): inhibitor; ChEMBL
- RPL31 (ribosomal protein L31): inhibitor; ChEMBL
- RPL9P8 (ribosomal protein L9 pseudogene 8): inhibitor; ChEMBL
- RPL35 (ribosomal protein L35): inhibitor; ChEMBL
- RPS27A (ribosomal protein S27a): inhibitor; ChEMBL
- RPL23 (ribosomal protein L23): inhibitor; ChEMBL
- RPL27A (ribosomal protein L27a): inhibitor; ChEMBL
- RPS17 (ribosomal protein S17): inhibitor; ChEMBL
- RPS10 (ribosomal protein S10): inhibitor; ChEMBL
- RPS24 (ribosomal protein S24): inhibitor; ChEMBL
- RPL21 (ribosomal protein L21): inhibitor; ChEMBL
- RPS25 (ribosomal protein S25): inhibitor; ChEMBL
- RPS27 (ribosomal protein S27): inhibitor; ChEMBL
- RPL10 (ribosomal protein L10): inhibitor; ChEMBL
- RPL3 (ribosomal protein L3): inhibitor; ChEMBL
- RPL32 (ribosomal protein L32): inhibitor; ChEMBL
- RPL14 (ribosomal protein L14): inhibitor; ChEMBL
- RPL19 (ribosomal protein L19): inhibitor; ChEMBL
- RPL37 (ribosomal protein L37): inhibitor; ChEMBL
- RPL28 (ribosomal protein L28): inhibitor; ChEMBL
- RPS20 (ribosomal protein S20): inhibitor; ChEMBL
- RPS7 (ribosomal protein S7): inhibitor; ChEMBL
- RPS13 (ribosomal protein S13): inhibitor; ChEMBL
- RPS3 (ribosomal protein S3): inhibitor; ChEMBL
- RPL15 (ribosomal protein L15): inhibitor; ChEMBL
- RPL10A (ribosomal protein L10a): inhibitor; ChEMBL
- RPL6 (ribosomal protein L6): inhibitor; ChEMBL
- RPL5 (ribosomal protein L5): inhibitor; ChEMBL
- RPL18A (ribosomal protein L18a): inhibitor; ChEMBL
- RPS12 (ribosomal protein S12): inhibitor; ChEMBL
